Organism: Homo sapiens
Source: Harmonizome dataset TargetScan Predicted Nonconserved microRNA Targets
Set type: microRNA
Association: target gene-microRNA associations predicted using nonconserved miRNA seed sequences
Measurement: association by computational motif search

Genes (732):
RANBP6, SVBP, GARIN2, CCNC, CALCOCO2, APOC4, TSHZ3, TMED5, SERINC1, SLC60A1, SHROOM1, PLEK, SH3BGR, SPG7, ZBTB26, SLC22A15, NMNAT3, IFNE, ASH1L, ING4, FCRL2, ZSWIM5, MS4A2, ZNF148, MFAP5,
OFD1, OLFM4, MLLT3, USP18, SLC4A5, ZNF24, FBXO46, DEGS1, CLTCL1, RSPO4, ZDHHC2, CATSPERT, KLHL2, BOK, SPINK5, ADAMTS13, BTK, LCT, GIPC2, ABHD16A, KLF8, VPS29, ZNF133, TSPEAR, ZSCAN30,
MISO1, RSRC2, SLC5A6, GJB6, PLAA, YARS1, TAC3, RORB, TGIF2LY, EXTL2, PLAT, LPXN, PCNX4, ALDH16A1, FUCA1, ARHGAP25, EBF1, FLNA, KRT4, ADCK1, AKAP17A, EDNRB, RBM10, CABP2, TNNI1,
SLC46A1, RPS24, STAU2, TIGIT, TMEM183BP, C7, PGLYRP1, PPDPFL, CACNG6, STIP1, FSTL1, TMEM82, VSIG10, DGKB, ZFYVE26, RHAG, TMEM127, ASCL4, TAFAZZIN, PABIR2, GALP, PHACTR4, PHF20L1, SLC12A1, FBXW7,
OTX1, SEL1L3, DNHD1, TSPAN12, FAM131B, MOBP, ABCA4, PDZD8, CPOX, SERPING1, TMEM207, SLC25A42, CEP85, GFPT2, POFUT3, ZNF35, CCDC172, DCANP1, OR51E2, ELOVL3, EYA1, TTC22, OGFOD3, IDH1, ADD3,
BATF3, SEM1, DHFR, DDHD1, OPN1MW, KLF6, CILP2, THAP6, OPN1MW2, PARP1, IFI27L1, FAM135B, TMEM217, KIF23, DNAAF19, SLC31A1, TJP2, HTR2C, PRKAR1A, VPS8, WNK3, SIAH3, SLC26A10P, ZNF592, SLC22A11,
ATPAF2, KRTAP10-11, SLC9B2, AWAT2, LRRC10, ING3, CHDH, MYH15, FCHSD2, FAM107A, MSN, PHB2, NFRKB, BTN2A1, ZFR, F9, UBR7, TCL1A, LOC100505549, ODAM, GRIN2D, ZNF296, DICER1, RNF19A, CIITA,
PTGFR, PIP4K2B, BLTP3A, SDHC, TSPOAP1, NEBL, XPNPEP2, NIPA2, AMER1, ABTB1, TMEM254, ENO4, CD300E, ACSL1, CCL4L2, ST3GAL3, PSME1, TOX3, HNF4A, CCL4L1, TUBG1, LMOD1, PLD2, IKZF1, MID1,
SRPK1, FBXL5, ASB5, HECTD3, BICD2, GAPT, PLLP, ZNF354C, GLRX, CD164L2, HOXA3, SLC12A8, EPO, SLC17A8, ALDH9A1, TSPYL4, MAGI1, PPIL2, TBC1D1, HNRNPDL, MTMR7, TSPYL1, DCAF12L1, ZC3HAV1, TFAP2C,
TMIGD1, SLC25A21, RND2, KLHL42, FMNL3, PLSCR1, SEPTIN6, CEP68, RHOG, SCOC, G6PC2, ELOVL5, FHOD3, CEP164, AP3D1, MIEN1, C8orf58, DNMT3B, SLFN12, ADAM30, RIC8A, USP46, ENTPD2, GYG2, TMEM106B,
TNFSF8, CSF1, BANF2, NDUFAF3, MMRN1, FOCAD, RNF114, IFNA14, CREB5, IKBIP, KLHL13, CCDC89, ADH6, ZFAND4, MAP4K4, BCL2L15, SHISA5, H3-3B, PATZ1, EIF6, SRA1, FZD5, C1orf198, TOMM70, NFATC1,
DACT1, TIPE1, ABL1, PRP4K, CCL4, TACC1, KLHL40, SLC13A3, HS3ST3B1, CRB1, CD276, PSMD5, COLQ, RNF115, AQP6, TPBGL, MAB21L4, TXNDC12, EPHB3, TGFBR3, USP2, R3HDM2, TVP23C-CDRT4, CD163, AKAP13,
ZNF582, AKAP6, TMEM183A, CSAG3, RRP1B, IL2RB, FBXO28, MFRP, RHO, CA12, ARSB, RNF8, MPL, PER1, SLC6A4, OAS2, CCT4, ITGA4, INTS4, ARL5B, SUMF2, VAMP4, CD79A, SLC39A11, PDE1C,
TFRC, CARNS1, CSNK1G1, CNPY2, LRRC3B, GNB1, CCNI2, MYF6, BLOC1S6, RPA1, NDUFAF5, NFATC2IP, CD83, MXRA5, NRP2, HS6ST2, AKAP11, CLSPN, USP39, BCL6, SRD5A2, CEP250, ADRA2C, CDRT4, ADCY7,
DGCR2, MED1, AK9, ZNF175, ZCRB1, TPI1, C1orf105, ZBTB20, CLSTN2, FBRSL1, TMEM61, ATG14, NFIC, APLN, YPEL1, KRTAP6-3, TYRO3, CRY2, ITGAV, SPIN3, DAB2, PRSS36, CD22, WNT8B, C8orf82,
KCNMB1, MAD1L1, MSRB3, ELF2, PAFAH2, CRB2, SOX5, PRR27, ZNF606, ANKS1A, TRIM13, SV2A, MEAK7, MYO3B, PROM2, KRTAP5-5, ZCCHC2, KCTD13, DCAF8, AP1G1, FOXN4, MIMS2, SMU1, PARP9, SNTB2,
CARHSP1, HDAC1, ZCCHC7, ZSWIM3, ARHGEF5, ELOF1, NPNT, CYB561A3, RAB41, NDRG4, HTR1F, CCBE1, LURAP1L, OSBPL9, SLC16A1, ERBB4, OLFM2, AQP2, GYPE, LCE1A, BRD4, SYNPO2L, NR2C2, DCAF7, SDHAF3,
FAM117A, TUBG2, H2BC18, USP48, GSTA1, NKAIN1, RAPGEFL1, PTCD2, CCDC9B, PDGFD, EIF3J, NCOA4, MUCL3, STRBP, ZNF300, EFR3A, SEMA4D, ARHGEF33, DPPA4, MMP2, KCNE1, CCR9, PCDHGB1, AMPD2, L3MBTL4,
DIDO1, CXorf65, ELF5, DCUN1D3, KCND1, PRMT2, PCDHGB7, ZDHHC7, CSAG1, PCDHGB2, HABP4, PCDHGB3, VPS37C, TMEM214, PCDHGA12, PCDHGA9, ANKRD40, CSRP1, PCDHGA11, CALB2, ARHGAP42, MTARC1, RAB7A, MLLT10, ACTMAP,
NKPD1, KRTAP5-10, CORO2B, ZNF709, CAMK1G, LOX, CCNE2, PCDHGC3, PCDHGA3, PBXIP1, S100A7, PCDHGA2, PCDHGA8, CANX, PEX2, SHF, YWHAE, GIGYF1, TBC1D25, TNFRSF10D, JPH4, ZNF22, TIMP2, TPM1, PCDHGC4,
PCDHGA10, PCDHGA1, PCDHGA7, PCDHGA4, PCDHGB4, PCDHGA5, GUCA1A, PCDHGB5, ARHGAP39, PHF8, PCDHGB6, FBXO32, PCDHGA6, PCDHGC5, ZC3H12A, RASAL2, DEPTOR, UBAP2, ENTPD7, CLDN11, PTCH1, CCDC43, PSG7, PHLPP1, NHSL3,
SERBP1, TMEM97, SUCLA2, USB1, GTF2I, C1orf210, ADIPOR2, OTOR, IFFO1, SLC4A2, GLYATL2, PLEKHG2, CCDC85A, SULT1C2, HECW1, HMGN4, NAP1L4, ABCA5, DTX3L, PPP6R3, SERTM1, KIF1B, KMT5B, CTDSP2, APPL1,
ADAT2, CHD6, OGDHL, MMACHC, PAAF1, SIKE1, MAGEC2, PTGIS, PFKFB1, SHOX, OSBPL2, ORAI2, RNF43, PROCR, VCF2, TNFAIP8L2-SCNM1, PCSK1, UNC45B, RAB11FIP5, GABBR1, PADI4, STRN3, IL2RG, FBLIM1, STRADB,
KLHDC8A, HOXA4, IL33R, RNF39, OR56B1, ZGLP1, STOM, FAM229B, SMIM3, SRCIN1, RALB, POLA1, CALCRL, JPH3, SCNM1, ELF4, SMARCD1, NRSN2, CARD10, CNPPD1, EMX2, GLYAT, ZNF202, BCL6B, RAB22A,
SNX11, CD200R1L, EIF4EBP2, TMED10, SESN1, CADM3, CDH13, CHST10, ARMS2, TNFSF4, CHRNA1, LOC554223, MTA2, KDELR1, PLCL2, NPC1, KLRF1, PRRT2, POLR3B, CFAP91, CPLX4, RABIF, ARRB2, QTRT2, PIPOX,
EMB, RACGAP1, UPK2, ZBTB2, VPS72, JAK1, MPPED1, ADIG, ZBTB4, SEC24C, RECQL5, SHROOM2, RBFOX2, SERPINA6, AMN1, AHCYL2, UNC5B, FNDC5, RBBP5, SPATA33, KRT9, JMJD6, CCDC6, C1orf216, TTBK2,
COL8A2, NME6, VEZF1, SH3BP5L, SYT6, TLE4, ZNF280B, CXCL9, RBSN, SLC35E2A, PRAF2, ADAMTS15, SPAG5, SERPINB5, DCAF17, FNBP4, LINC02877, KRT86, GALNT9, PATE4, FAM78A, DISC1, CERS5, CHPF, MS4A10,
ILF3, LOXL2, UBE2NL, RIBC1, SDR39U1, HTR7, OPALIN, CDH20, CYP1A2, PFKM, MAGEB16, ATG13, PLPPR5, TBR1, ERBB3, ZNF672, LIN28A, VWA3A, MDFIC, PTAFR, LDHD, CPXCR1, TAGLN3, MIEF1, SEPTIN1,
FGF23, POPDC1, PREX1, PCDHB4, SPRY4, ZZEF1, ZNF558, MAF, USP22, HMGN2, NLN, ZNF695, MCMDC2, MSI2, PIK3R1, OR2H1, MSL3, C10orf90, UBXN10, CLEC5A, SLC4A8, CXCL17, CRACD, FAABTP, SHISA2,
FADS1, PRDM9, PRKCE, PHLPP2, MMRN2, DIPK1B, FOXO4

Gene list: hsa-miR-4434
Link: http://www.targetscan.org/cgi-bin/targetscan/vert_70/targetscan.cgi?mirg=hsa-miR-4434
